response to type II interferon
Macaca mulatta, Gene Ontology annotations

Any process that results in a change in state or activity of a cell or an organism (in terms of movement, secretion, enzyme production, gene expression, etc.) as a result of an interferon-gamma stimulus. Interferon-gamma is also known as type II interferon.

Identifier: GO:0034341
Synonyms: response to immune interferon
Parent terms: is a response to cytokine; part of innate immune response
Child terms with annotated genes: cellular response to type II interferon (29)
Aspect: biological process
Evidence codes: IBA biological aspect of ancestor; IEA electronic annotation

Genes annotated directly (1):
- UBD (ubiquitin D): involved in, IBA; IEA

Genes annotated directly: involved in, IEA (16):
- CALCOCO2 (calcium binding and coiled-coil domain 2)
- CD74 (CD74 molecule)
- CIITA (class II major histocompatibility complex transactivator)
- CXCL16 (C-X-C motif chemokine ligand 16)
- CYP27B1 (cytochrome P450 family 27 subfamily B member 1)
- GCH1 (GTP cyclohydrolase 1)
- IL23R (interleukin 23 receptor)
- KYNU (kynureninase)
- MEFV (MEFV innate immunity regulator, pyrin)
- NUB1 (negative regulator of ubiquitin like proteins 1)
- SHFL (shiftless antiviral inhibitor of ribosomal frameshifting)
- SLC22A5 (solute carrier family 22 member 5)
- SNCA (synuclein alpha)
- SP100 (SP100 nuclear antigen)
- STAT1 (signal transducer and activator of transcription 1)
- TRIM21 (tripartite motif containing 21)

Genes annotated directly: involved in, IBA (5):
- A0A1D5RHF9
- F6ZD87
- F6ZD94
- LOC697687
- LOC720763 (interferon-induced transmembrane protein 3-like)

Further genes annotated to more specific terms (28):
PDE12, IL12RB1, LOC114669853, CD200, EPRS1, TLR2, IFNGR1, TLR4, CAMK2A, IFNG, AIF1, CCL5, SLC26A6, TNF, RPS6KB1, JAK1, TYK2, GAPDH, TP53, IRF1, CD58, IRF8, DAPK1, JAK3, WNT5A,
JAK2, SYNCRIP, AQP4
